# Ribociclib

Organism: Homo sapiens
Source: Enrichr library MAGMA Drugs and Diseases
Set type: genes mapped to variants associated with a trait
Resource: https://github.com/nybell/drugsets/tree/main/DATA/GENESETS

Genes (16):
ESR1, BRAF, SMARCA4, RB1, PIK3CA, ESR2, CDK6, NRAS, ERBB2, PGR, CCND1, CDK4, NOTCH1, CCND3, CDKN2A, CCND2
